PPZ1
Saccharomyces cerevisiae, YeastEnrichr library PPI Hubs BioGRID 2018

Set type: interaction partners of the named gene

Genes (72):
CAB3, CCR4, CPT1, CRM1, DHH1, EFB1, EFR3, EHT1, ERG11, ERG25, ERV25, ERV29, FAR7, FBP1, FLC1, FPS1, GIP2, GLC8, HAL1, HEK2, HNM1, HOG1, HSP30, HSP82, IMP2,
ISW1, JIP4, LAS17, LSP1, MEP3, MID2, MIR1, MUD1, MUP1, NAB2, NHA1, OLE1, PAT1, PDR12, PHO85, PIS1, PLM2, PPZ1, PPZ2, PST2, RAD53, RED1, RVS167, SCD5, SDS22,
SFK1, SHP1, SHR3, SIS2, SLA1, SMT3, SNP1, SNU66, SPO21, SSB1, STE24, SUR2, SWP1, TPO4, TRK1, ULP2, URA5, VAM6, VHS2, VHS3, YPI1, YTA6
